# Infantile axonal neuropathy

Organism: Homo sapiens
Source: Enrichr library Rare Diseases AutoRIF ARCHS4 Predictions
Set type: genes associated with a disease
Resource: https://amp.pharm.mssm.edu/geneshot/

Genes (200):
EPB41L3 GLUD1 DOCK4 PPIF FTL DNAJC6 GPR84 PLD3 CD81 EHD1 WI2-1896O14.1 MTURN GAA SIRPA PFKFB3 TOM1L2 SCN1B CAMTA2 PIP5K1C PI4K2A ANKH CD99L2 ATF5 LGI3 IRAK2
HIPK2 NFKBIE HMGXB3 TAOK2 RGL1 YWHAG SPTAN1 GPR137B TICAM1 SQSTM1 SERPINB2 CH507-9B2.1 KLF9 GRN ZBTB47 NUCB1 ILRUN OSGIN1 PLEKHB1 NCS1 CD68 SNX9 CCRL2 ZDHHC5 CD40
TMBIM1 CDK18 NPC1 AGAP3 RAB7B FURIN TPPP AGPAT3 DAAM2 COBL SEPTIN4 MRAS IL1RN TNIP1 ARHGEF11 TRIP10 ATP13A3 HIVEP2 MYO1E CXCL3 NDRG2 SIGLEC1 MMP19 CLIP2 MYO9B
ABHD12 GM2A PRNP CTSB SOCS3 TBC1D9B CEBPB DOT1L OGDH ABCD1 PPARD HCN2 SUPT6H FGF1 ADORA2A CHMP4B NFKB2 EPOP TRAF1 RELB GAS7 KIF1C TP53INP2 SORT1 CTSZ
LAMP1 CNP LYNX1 NIPAL4 CTIF GADD45B CDC42BPB MOB3C SLC43A3 IL10 CMTR1 PLXNB3 ACAP3 SLC15A3 KIFC3 KLC2 NACC2 TNFSF9 TMEM63B RALGDS USP12 ZC3H12A ARL8A CD274 RNF19B
BCL3 PLAUR FNIP2 FLVCR2 OGFR MAPKAPK2 SPSB1 ARHGAP31 THRA NFE2L1 CLUH TPCN1 ATP2A2 SOD2 SBNO2 SLAMF7 SDF4 PDXK PLP1 ARHGEF2 CDKN1A UBR4 SPTBN1 RPTOR PDE4DIP
MAFK ABR SPHK1 RAPGEF1 IL27 MAP4 CARNS1 LILRB4 RASSF4 DUSP5 C1QC RAB35 AMPD3 MINK1 NAPA NINJ1 GRINA IER3 CREG1 MAFG PDE4A SEPTIN8 CTSL CD63 LONP1
PLEKHM2 TOLLIP TNS3 DNAJB2 SRC TJP2 INSIG1 CLCN7 ARHGEF10L SLC2A6 INF2 PSAP PTPN1 TOM1 SRXN1 ABCA2 MYRF PI4KA ATP6V0A1 WBP2 ACO2 PIM3 BCL2L2 RAP1GAP ABTB2
